Disease: asphyxia neonatorum
Species: Rattus norvegicus
Database: Alliance of Genome Resources disease annotations
Description: A respiratory system disease that is characterized by deprivation of oxygen to a newborn infant that lasts long enough during the birth process to cause physical harm, usually to the brain.
Identifier: DOID:11088
Synonyms: asphyxia in liveborn infant; birth asphyxia; Perinatal Asphyxia; postnatal asphyxia
Parent terms: is a respiratory system disease; is a Asphyxia; is a Infant, Newborn, Diseases
Evidence codes: IEA electronic annotation; IEP expression pattern

Associated genes (15):
- Cert1 (ceramide transporter 1): marker, IEP PMID:23625371
- S100b (S100 calcium binding protein B): marker via orthology, IEA based on S100B (Hsa)
- Gpx3 (glutathione peroxidase 3): marker via orthology, IEA based on GPX3 (Hsa)
- Ercc2 (ERCC excision repair 2, TFIIH core complex helicase subunit): marker, IEP PMID:9763211
- Cers1 (ceramide synthase 1): marker, IEP PMID:23625371
- Pdia3 (protein disulfide isomerase family A, member 3): marker, IEP PMID:15453273
- Xrcc1 (X-ray repair cross complementing 1): marker, IEP PMID:9763211
- Osbp (oxysterol binding protein): marker, IEP PMID:23625371
- Hnrnpk (heterogeneous nuclear ribonucleoprotein K): marker, IEP PMID:33951501
- Map2 (microtubule-associated protein 2): marker, IEP PMID:21858873
- Ercc3 (ERCC excision repair 3, TFIIH core complex helicase subunit): marker, IEP PMID:9763211
- Gstt1 (glutathione S-transferase theta 1): implicated via orthology, IEA based on GSTT1 (Hsa)
- Gstm2 (glutathione S-transferase mu 2): implicated via orthology, IEA based on GSTM1 (Hsa)
- Htra2 (HtrA serine peptidase 2): marker, IEP PMID:20704803
- Gstm1 (glutathione S-transferase mu 1): implicated via orthology, IEA based on GSTM1 (Hsa)
